Gene list: SKUT1
Species: Homo sapiens
Database: Harmonizome dataset DepMap CRISPR Gene Dependency
Link: https://depmap.org/portal/cell_line/ACH-000939
Set type: cell line
Association: gene-cell line associations by sensitivity of cell line to gene knockdown
Measurement: relative cell proliferation

Genes (839):
CCDC14, LRRC38, SH2D2A, MB, LDHD, HPS3, WNT9A, HLCS, DPP10, ALPK2, IRF3, HBQ1, DCHS2, CNR2, RRAS2, MTMR11, TRMT2B, WDR90, POU4F3, PAWR, FGF2, RNF222, OSER1, MYO18B, ZNF750,
TREML1, ANGPTL8, DNAH2, ZNRF2, GON7, P2RY1, HTR3E, ARK2C, KRT34, BEGAIN, DAPK3, KLHL35, DNMT3B, EVL, SH3GL2, ZAR1, DNPH1, FGR, PGLYRP1, POTEE, UCMA, CA11, KRTAP5-2, IGDCC4, ASPNAT,
CAMK2G, GPBP1L1, RIPOR3, SPRY4, CBLC, ANKRD53, NFKBID, CHAC1, CIDEB, TRPT1, PHF21A, TLR9, ISM1, KHDC3L, ETV7, SIT1, IGFBP3, SLC45A4, RGR, HTN1, TCF21, VSTM2B, ABCD4, KCNMB3, MAP6,
SLC22A16, FLNA, GLO1, DNASE1L1, THEM5, FRMPD4, NDUFV3, SLC12A6, UROC1, ZZEF1, DNAJC25, INPP4A, NEIL1, FAP, TNR, TJP1, RTL8B, CCDC160, SACS, RPS6KA4, SEMA4D, TPM3, SCX, ANKDD1A, AIRE,
CACHD1, CD300LD, CMTM4, DEFA5, CLEC2L, PDP1, TK2, TBC1D1, PAIP2B, EFNA4, PRRX1, PLEKHH3, MYH13, EMX2, DRD5, DPP9, C1QTNF5, LY6D, PPP1R27, FGD2, PRKD2, RNF125, RFX5, SLC71A2, OR2Y1,
ADIRF, C19orf44, F2, PYCARD, PRKCD, OVCA2, TMC4, TAGAP, DDAH2, CDS1, CHRM4, GID4, RDH5, LAP3, CCNL2, ADIPOQ, DYRK1A, CIRBP, MRAP, PDE6B, RFXANK, UNC45B, ECRG4, NT5DC2, ARMCX2,
HSD17B3, ZSCAN16, SAC3D1, L3MBTL3, CSRNP1, C17orf107, EPN3, DRC5, AGGF1, NKX2-8, MGRN1, PLBD1, ASTN1, C2CD4B, DCTPP1, S100A4, HSD11B2, PGBDF, SGTA, BNIP5, EPM2A, DMPK, PCDHGC3, STRIP2, SLC4A10,
SLC4A1AP, ETNK2, LMTK1, BLTP3A, WRN, TSSK6, VWA7, MADCAM1, DLK2, PLA2G4D, GNMT, DACT2, TJAP1, PLEKHG3, TMEM108, DENND4B, AHNAK2, CNTNAP1, LRRC73, COQ10A, AP1G2, TRAF1, PLXND1, POR, CCDC9,
CADM1, HFE, EPB41L3, PRPS1L1, UPK2, TAC4, EFCAB12, HDAC9, CCDC184, MSH3, ACSM1, CD200R1, LY6G5C, ALOX15, HAPLN4, LIME1, ARHGDIA, DYRK1B, EIF5A2, EIF2AK4, MYO5B, GGT6, KCNA7, PFN2, PRDX5,
C3orf52, CEP95, RAB3D, GSTA4, RNPEP, SOCS7, KRTAP5-6, CLDN7, C1orf226, E2F4, GPR141, RRAD, HOXD11, MXRA8, HRH3, C12orf57, AKT1, PBXIP1, SMAD3, CACNA1S, OR12D3, PROC, MYLK3, WNK3, CATSPER4,
TXN2, SLC27A2, TMEM234, NRIP3, ARHGAP33, RHOG, CTXN1, ZNF346, AMFR, KCNQ1, C2CD4A, CEP104, WDR87, CDC42EP2, LACTB, SELENOH, CHST13, PGPEP1, ZBTB40, PHC1, OAF, CSTPP1, BIN1, DIAPH3, GALNT6,
FOXO4, NTN4, HECTD3, SPOCK2, BCAM, LYPD6B, SLC35E1, SORCS3, ATF6B, NKX3-2, C14orf119, C12orf56, SLC9A4, IFNA1, PURA, KCNK12, MDP1, GCHFR, UGT1A8, CYP27B1, PAFAH1B3, SLC25A43, PLA2G3, EMX1, NRG3,
CCDC142, GLI1, MYCBPAP, FOXRED2, SLIT1, CLSTN3, SLC25A19, GDF7, STH, PLEKHD1, TRIM46, RASL10A, CEBPD, NRARP, CTIF, TRAM1, FKBP11, PLEKHM3, DHX58, SACK1C, CYB5D2, ITM2B, TSPAN6, HABP2, TSTD1,
ITPKA, OR1L6, UHMK1, HDAC1, PDF, CCDC102A, TMOD3, CCL28, EGR4, DDX39A, DDHD1, RXFP4, ADM5, ZNF428, BCAP31, JPH1, PHGR1, ST8SIA3, GJA8, GLP2R, CRY2, MARCHF10, AAMDC, YJEFN3, HMG20B,
LRRC3, COXFA4L2, SLC33A2, CA7, ARHGEF38, TM4SF1, L1CAM, SLC23A3, PERP, ZFAND1, CAPN11, MAP7D1, AGBL2, IFT20, ARSD, FCRLB, SLCO2B1, SELENOW, SMYD2, PLA2G2E, LPIN2, PARP6, TALDO1, SGCA, SUSD3,
PEG10, RASGRF2, CNFN, ITIH2, RASD2, GPSM1, SNCA, ABCA10, TCF7L1, SLC25A29, KLHL4, IL6R, SULT2B1, CDC42BPG, PANX1, PCDHGA10, CES3, TMCO4, KLHDC8B, LY6G5B, C6orf118, FNDC10, DUSP2, SSTR4, HIPK1,
VSTM4, SERHL2, PXMP4, C1QTNF4, ZBTB45, ASL, CERS4, GARIN1A, RUSC1, ANHX, H1-10, SOWAHD, RBM3, SFXN4, SCTR, ANO3, NT5E, NTSR2, KIF21B, RBBP8NL, GGCX, PRSS12, BMP1, NFIB, NDUFA7,
HOXD13, VAMP8, MROH7, PAQR5, KRT33B, GJA1, BFAR, CD1D, H4C3, RFTN2, EMILIN2, SCD5, SPATA31G1, CFDP1, ASNS, MGAT2, GJB7, BAG1, TM7SF3, HCRTR2, LRP11, MAGT1, RBP1, ZFYVE26, RGS8,
RFPL4B, EGFL8, NCR3LG1, HS3ST3B1, NR2F6, C6orf62, MYCBP, DNAJC27, GJB5, SLC22A7, PIP4K2B, FSCN2, INSL3, KMT2C, DCST1, FAM20C, GPR156, IRF5, A3GALT2, PLEKHG2, MEGF11, ANKRD39, DNAJC12, OR1L8, ZDHHC7,
BATF2, SPAG7, PEX11B, OSM, AKNA, GUCD1, ALDH4A1, RETSAT, SLC25A18, TMEM38A, TTBK1, YIPF3, SMIM11, SLC37A2, NSUN2, ANXA9, VAV1, CEMP1, LRRC42, SLC14A1, SNX6, GLMP, SYT13, FANCE, TFF3,
ITGB7, ENOSF1, KCNK7, CDH22, REN, HOMEZ, USP44, BRPF3, HOXB5, TDRD7, ITGAL, P2RX3, FBXO24, B3GLCT, FFAR2, TMEM89, XRCC4, SLC30A9, FAM120B, CYP46A1, CDC20B, SEPTIN12, WTIP, WNT7A, UHRF2,
CFAP70, SCRN2, GPR15, G0S2, KLHL17, AP5B1, APRT, ISYNA1, TEX13B, PFKL, SRGAP3, TM9SF1, ZDHHC24, IL17RA, RAB33B, ARHGEF2, CXCL14, CD300LG, RNF212B, PLAGL1, WFIKKN2, PCDHGC4, APOBR, NCS1, NLGN4X,
GPR101, OR1J2, ZSCAN22, FBXO10, HSPA2, FAXDC2, C1orf216, ERI2, CIC, CRYGC, CARMIL3, GNAI2, CCNP, TMEM143, MEX3A, THSD1, GIPC1, TAGLN, GATC, ALX4, TSPAN1, CYB561, MPP3, DRC2, MUC17,
CAMK2N1, KIAA0930, PROS1, ARPP19, SLC46A3, CD1E, NES, BFSP1, PNCK, SSX5, NOX5, EPHA8, GOT2, TPBGL, TGFBI, VAMP4, AOC2, TM7SF2, DIDO1, CRTAM, ELAVL4, FBXL16, ZNF236, GPR17, GSDMB,
SLC10A6, ATP1A2, TCTA, KLHL26, LRRC24, BMF, TRMU, RRH, LRRC66, HECTD1, PAQR3, GPR87, CNNM3, SLC41A3, MFAP4, TNNI1, NFKBIB, ZNF513, LRRTM1, SELENOO, SRRM2, CD48, OR9I1, HMOX2, ATP1B3,
CYB561D1, KDELR1, BID, URAD, CNN1, IFT22, APEX2, FRY, ZNF343, S100A12, PCNX3, PREX2, TNFSF15, RPS6KL1, PCDHGA5, VMAC, ZNF408, C1QTNF8, EFR3B, TSPAN3, NSRP1, LZTS2, UBL4B, KCNG3, IL22RA2,
RBM27, KCNA1, TRIM47, BAALC, PRMT2, HNRNPA0, GALT, CCR9, NOA1, RAD52, ALKAL1, IL31RA, CAVIN2, SLC25A42, ITGB1, BAZ1B, SLC35B2, SCNM1, RAP1GAP2, PLXNA4, GALNT8, GOLGA8M, LSMEM2, FBLN7, RUNX2,
C10orf105, ITGA11, OSBPL6, MRM1, MFSD1, FCRL5, CLSTN2, ZNF689, TM6SF2, MYO18A, EFCC1, TOMM5, PDIA2, PRKACA, FNDC8, EVA1B, RIF1, KATNIP, NR1I3, STX19, CREBL2, ZBTB9, TTLL9, BEND4, KCTD12,
LHPP, CD38, RIC3, LOX, REEP6, MAST1, DKK3, PKD2L1, SPMIP6, CYP1B1, AP3B1, IL15, NAXE, ELMO2, PDE12, ELAPOR1, ATP12A, SLC22A1, SCN1B, MIPEP, OSCAR, CCDC51, DMP1, BTBD18, PNMA1,
TRDMT1, HSD3B1, TMIGD2, PLA2G6, CPT1A, KLF11, SAMD3, NME3, IZUMO2, REX1BD, RGMA, TMEM145, FAM107A, PRKRIP1, SLC27A3, ZNF229, CHRNA10, AMMECR1, GJB4, MYG1, IGSF21, LRP1, C3, SNAI2, NXPH4,
SCMH1, TRIM49B, HERC5, DPH6, TMEM230, SNX21, WFDC3, PRICKLE3, ZNF653, METTL13, DIAPH1, SBSN, UPP1, IGFBP1, NKD1, PRUNE1, ALOX5, ATP5MC1, GAA, PSME2, KCTD16, RNF152, POC1A, TAPBPL, GLIS2,
SEPTIN2, FFAR4, PC, DPF3, GADD45B, EYA3, CHD8, TXNL1, PRR7, MYOZ3, FLII, RAB2B, ABTB2, CSNK2A2, LONRF2, LGALS16, CLIP1, CUBN, KNTC1, LAG3, LRRC74A, TIMM17B, DPP8, KLK6, JOSD1,
SYNGR2, KRT85, C1QL3, MARCHF9, ARC, SNX12, SYNC, MEMO1, CTNNBIP1, GSG1, OLFM3, OS9, OR6B2, GCN1, RPL3L, RNF144A, CIB2, FAM216A, KCNC2, GLS2, B3GAT1, BHMT, SLC8B1, PEX19, MMP23B,
SH3BP1, SLC35F1, S100A5, APOM, TERB2, PF4V1, RASA4, RAC2, RASL10B, CORO6, HS1BP3, ZNF843, TTC9, BIRC6
